Gene list: LRRC8E
Species: Homo sapiens
Database: Enrichr library BioPlex 2017
Set type: proteins that physically interact with the named protein or belong to its complex
Resource: http://bioplex.hms.harvard.edu/

Genes (13):
DDHD2 DLK2 DMD FCGR3B HTR3A IMPDH1 LGALS8 LRRC8B NMUR2 NPEPPS PTGIR TBC1D4 TRMT6
